GO term: nuclear pre-replicative complex
Species: Danio rerio
Database: Gene Ontology annotations
Description: A protein-DNA complex assembled at eukaryotic DNA replication origins during late mitosis and G1, allowing the origin to become competent, or 'licensed', for replication. The complex normally includes the origin recognition complex (ORC), Cdc6, Cdt1 and the MiniChromosome Maintenance (Mcm2-7) proteins.
Identifier: GO:0005656
Synonyms: eukaryotic pre-replicative complex
Parent terms: is a pre-replicative complex; is a nuclear protein-containing complex; part of nucleoplasm
Aspect: cellular component
Evidence codes: IBA biological aspect of ancestor

Genes annotated directly (2):
- orc3 (origin recognition complex, subunit 3): part of, IBA
- wdr18 (WD repeat domain 18): part of, IBA
